Anterior hypopituitarism
Homo sapiens, Human Phenotype Ontology gene annotations

A condition of reduced function of the anterior pituitary gland characterized by decreased secretion of one or more of the pituitary hormones growth hormone, thyroid-stimulating hormone, adrenocorticotropic hormone, prolactin, luteinizing hormone, and follicle-stimulating hormone.

Identifier: HP:0000830
Parent terms: is a Hypopituitarism
Child terms with annotated genes: Decreased response to growth hormone stimulation test (134); Panhypopituitarism (31); Gonadotropin deficiency (9); Pituitary hypothyroidism (40); Adrenocorticotropic hormone deficiency (17); Abnormal prolactin level (27)

Genes with this phenotype in their diseases (53):
- SPRY4 (sprouty RTK signaling antagonist 4): Kallmann syndrome (ORPHA:478, very frequent)
- EDA (ectodysplasin A): X-linked hypohidrotic ectodermal dysplasia (ORPHA:181, occasional)
- AIP (AHR interacting HSP90 co-chaperone): Acromegaly (ORPHA:963, very frequent); Prolactinoma (ORPHA:2965, occasional)
- POU3F4 (POU class 3 homeobox 4): Xq21 microdeletion syndrome (ORPHA:1435, frequent)
- CCDC141 (coiled-coil domain containing 141): Kallmann syndrome (ORPHA:478, very frequent)
- SMO (smoothened, frizzled class receptor): congenital hypothalamic hamartoma syndrome (OMIM:241800)
- CHD7 (chromodomain helicase DNA binding protein 7): CHARGE syndrome (ORPHA:138, frequent); Kallmann syndrome (ORPHA:478, very frequent)
- ZIC2 (Zic family zinc finger 2): Septopreoptic holoprosencephaly (ORPHA:280195, frequent)
- FGF17 (fibroblast growth factor 17): Kallmann syndrome (ORPHA:478, very frequent)
- TP63 (tumor protein p63): EEC syndrome (ORPHA:1896, occasional)
- DUSP6 (dual specificity phosphatase 6): Kallmann syndrome (ORPHA:478, very frequent)
- HESX1 (HESX homeobox 1): Kallmann syndrome (ORPHA:478, very frequent)
- SIX3 (SIX homeobox 3): Septopreoptic holoprosencephaly (ORPHA:280195, frequent)
- WDR11 (WD repeat domain 11): Kallmann syndrome (ORPHA:478, very frequent)
- IL17RD (interleukin 17 receptor D): Kallmann syndrome (ORPHA:478, very frequent)
- SOX10 (SRY-box transcription factor 10): Kallmann syndrome (ORPHA:478, very frequent)
- DLL1 (delta like canonical Notch ligand 1): Septopreoptic holoprosencephaly (ORPHA:280195, frequent)
- DCC (DCC netrin 1 receptor): Kallmann syndrome (ORPHA:478, very frequent)
- ANOS1 (anosmin 1): Kallmann syndrome (ORPHA:478, very frequent)
- SHH (sonic hedgehog signaling molecule): solitary median maxillary central incisor syndrome (OMIM:147250, occasional); Septopreoptic holoprosencephaly (ORPHA:280195, frequent)
- PROK2 (prokineticin 2): Kallmann syndrome (ORPHA:478, very frequent)
- SEMA3E (semaphorin 3E): CHARGE syndrome (ORPHA:138, frequent)
- TGIF1 (TGFB induced factor homeobox 1): Septopreoptic holoprosencephaly (ORPHA:280195, frequent)
- FLRT3 (fibronectin leucine rich transmembrane protein 3): Kallmann syndrome (ORPHA:478, very frequent)
- B3GLCT (beta 3-glucosyltransferase): Peters plus syndrome (ORPHA:709, occasional)
- SEMA3A (semaphorin 3A): Kallmann syndrome (ORPHA:478, very frequent)
- EMX2 (empty spiracles homeobox 2): Kallmann syndrome (ORPHA:478, very frequent)
- FGFR1 (fibroblast growth factor receptor 1): Kallmann syndrome (ORPHA:478, very frequent)
- FOXH1 (forkhead box H1): Septopreoptic holoprosencephaly (ORPHA:280195, frequent)
- FEZF1 (FEZ family zinc finger 1): Kallmann syndrome (ORPHA:478, very frequent)
- GLI2 (GLI family zinc finger 2): Septopreoptic holoprosencephaly (ORPHA:280195, frequent)
- CDON (cell adhesion associated, oncogene regulated): Septopreoptic holoprosencephaly (ORPHA:280195, frequent)
- MT-ATP8 (mitochondrially encoded ATP synthase 8): Kearns-Sayre syndrome (ORPHA:480, frequent)
- PTCH1 (patched 1): Septopreoptic holoprosencephaly (ORPHA:280195, frequent)
- RRM2B (ribonucleotide reductase regulatory TP53 inducible subunit M2B): Kearns-Sayre syndrome (ORPHA:480, frequent)
- STIL (STIL centriolar assembly protein): Septopreoptic holoprosencephaly (ORPHA:280195, frequent)
- EDA2R (ectodysplasin A2 receptor): X-linked hypohidrotic ectodermal dysplasia (ORPHA:181, occasional)
- BMP4 (bone morphogenetic protein 4): microphthalmia with brain and digit anomalies (OMIM:607932)
- DISP1 (dispatched RND transporter family member 1): Septopreoptic holoprosencephaly (ORPHA:280195, frequent)
- NODAL (nodal growth differentiation factor): Septopreoptic holoprosencephaly (ORPHA:280195, frequent)
- NDNF (neuron derived neurotrophic factor): Kallmann syndrome (ORPHA:478, very frequent)
- CRIPTO (cripto, EGF-CFC family member): Septopreoptic holoprosencephaly (ORPHA:280195, frequent)
- GAS1 (growth arrest specific 1): Septopreoptic holoprosencephaly (ORPHA:280195, frequent)
- CDH23 (cadherin related 23): Prolactinoma (ORPHA:2965, occasional)
- MEN1 (menin 1): Prolactinoma (ORPHA:2965, occasional)
- PROKR2 (prokineticin receptor 2): Kallmann syndrome (ORPHA:478, very frequent)
- MT-TL1 (mitochondrially encoded tRNA leucine 1 (UUA/G)): Kearns-Sayre syndrome (ORPHA:480, frequent)
- GPR101 (G protein-coupled receptor 101): Acromegaly (ORPHA:963, very frequent)
- LHX3 (LIM homeobox 3): non-acquired combined pituitary hormone deficiency with spine abnormalities (OMIM:221750)
- FGF8 (fibroblast growth factor 8): Septopreoptic holoprosencephaly (ORPHA:280195, frequent); Kallmann syndrome (ORPHA:478, very frequent)
- TACR3 (tachykinin receptor 3): Kallmann syndrome (ORPHA:478, very frequent)
- TMEM67 (transmembrane protein 67): RHYNS Syndrome (OMIM:602152)
- HS6ST1 (heparan sulfate 6-O-sulfotransferase 1): Kallmann syndrome (ORPHA:478, very frequent)

Further genes annotated to more specific terms (124):
FEM1B, PWAR1, NDN, NKX2-1, DBH, THOC2, NFKB2, AKT1, GHRHR, STX16, PNPLA6, PWRN1, RFWD3, YY1, BRAF, ACP5, FANCF, ADNP, CDKN1C, TRHR, KMT2A, SIN3A, GRB10, TBX2, PRKAR1A,
GH1, SNRPN, TBCK, CTSK, RRAS2, CTNNB1, BTK, SRD5A3, TSHB, BPTF, IARS2, PDGFB, SMC1A, LHX4, TP53, FOXA2, TERT, LEPR, EIF2S3, PSMD12, STAT5B, RNPC3, SMARCB1, ALMS1, PREPL,
NPAP1, WDR4, SUFU, OTX2, SNORD116-1, SOX3, LEP, GeneID:105259599, TRAF7, GNB2, FSHB, DCAF17, RBM28, POMC, GMNN, KIAA0753, HERC2, TMCO1, IGF2, KMT2D, PITX2, POU1F1, MADD, ZNF462, SLC29A3,
PROP1, PCSK1, NF2, MKRN3-AS1, TBC1D32, DNAJC21, PIK3CA, ZNF148, MKRN3, SMARCE1, GHSR, SBDS, BRCC3, SNORD115-1, KDM6A, STAG2, IGSF1, SNHG14, ESCO2, OCA2, POLE, KATNIP, GRM7, AFF4, ZNRF3,
PLCH1, MAP2K2, RNF113A, FLNB, GLI3, POLR3GL, ZRSR2, WASHC5, SLC7A7, EFL1, BAP1, CDKN2A, ADAT3, TBX19, CEP57, VPS13B, TBCE, MAGEL2, DYRK1A, HID1, ARNT2, GNAS, MPDU1, POLR3A
